Gene list: EW-22
Species: Homo sapiens
Database: Harmonizome dataset COSMIC Cell Line Gene CNV Profiles
Set type: cell line
Association: gene-cell line associations by copy number variation of gene across cell lines
Measurement: copy number variation by microarray

Low copy number (1):
CES1P1
